GO term: interstrand cross-link repair
Species: Danio rerio
Database: Gene Ontology annotations
Description: Removal of a DNA interstrand crosslink (a covalent attachment of DNA bases on opposite strands of the DNA) and restoration of the DNA. DNA interstrand crosslinks occur when both strands of duplex DNA are covalently tethered together (e.g. by an exogenous or endogenous agent), thus preventing the strand unwinding necessary for essential DNA functions such as transcription and replication.
Identifier: GO:0036297
Synonyms: ICL repair
Parent terms: is a DNA repair
Aspect: biological process
Evidence codes: IBA biological aspect of ancestor; IEA electronic annotation; ISS sequence or structural similarity

Genes annotated directly (4):
- exo5 (exonuclease 5): involved in, ISS; IBA
- fan1 (FANCD2 and FANCI associated nuclease 1): involved in, IEA; ISS; IBA
- firrm (fignl1 interacting regulator of recombination and mitosis): involved in, ISS
- vcp (valosin containing protein): involved in, ISS

Genes annotated directly: involved in, IBA (4):
dclre1a, dclre1b, dclre1c, ercc6l2

Genes annotated directly: involved in, IEA (5):
- faap100 (FA core complex associated protein 100)
- fancb (FA complementation group B)
- fancc (FA complementation group C)
- faap24 (FA core complex associated protein 24)
- rfwd3 (ring finger and WD repeat domain 3)
